iModulon: Macrophage iModulon
Species: Salmonella enterica Typhimurium LT2
Database: iModulonDB, dataset core
Category: Uncharacterized
Method: independent component analysis of an RNA expression compendium
Expression variance explained: 0.23%

Member genes:
- trpE (STM1723): anthranilate synthase, component I [Amino acid transport and metabolism]
- STM3118: putative acetyl-CoA hydrolase [Energy production and conversion]
- STM3119: putative monoamine oxidase [Lipid transport and metabolism]
- STM3120: putative LysR family transcriptional regulator [Carbohydrate transport and metabolism]
- mtr (STM3279): HAAAP family tryptophan-specific transport protein [Intracellular trafficking, secretion, and vesicular transport]
- melA (STM4298): alpha-galactosidase [Carbohydrate transport and metabolism]
